HT-11 hydrochloride
Homo sapiens, Probes & Drugs

Targets (6):
- CYP1A2 (cytochrome P450 family 1 subfamily A member 2): biochemical pActivity 4.9
- HIF1A (hypoxia inducible factor 1 subunit alpha): biochemical pActivity 5.0
- CYP2C19 (cytochrome P450 family 2 subfamily C member 19): biochemical pActivity 5.2
- CYP3A4 (cytochrome P450 family 3 subfamily A member 4): biochemical pActivity 4.9
- CYP2D6 (cytochrome P450 family 2 subfamily D member 6 (gene/pseudogene)): biochemical pActivity 7.8
- TSHR (thyroid stimulating hormone receptor): biochemical pActivity 4.9
